HAGH (Homo sapiens): relations recorded in MSigDB transcription factor motif sets

HAGH has its expression controlled by CEBPA; HNF4A; NFE2L1.